DDX20
Homo sapiens, Enrichr library BioPlex 2017

Set type: proteins that physically interact with the named protein or belong to its complex
Resource: http://bioplex.hms.harvard.edu/

Genes (18):
CPSF7, GAPDHS, GEMIN2, GEMIN4, GEMIN5, GEMIN6, GEMIN7, GEMIN8, LSM11, PHAX, SIGLECL1, SMN2, SNRNP70, SNRPE, SNRPF, SNRPG, STRAP, USO1
